# GOBP_PROTEIN_TARGETING_TO_MEMBRANE

Organism: Mus musculus
Source: MSigDB 2026.2.Mm, GO biological process

protein targeting to membrane

Members (129):
Ubl4a, Stx2, Glp1r, Yif1b, Bag6, Zdhhc4, Micall1, Pdzk1, Arl6ip1, Erbb2, Grin2a, Sec62, Kcnb1, Rtp1, Rtp2, Tcaf3, Zfand2b, Gm24105, Pak1, Zdhhc6, Ank3, Vps37b, Rab3ip, Sec61a1, Prnp,
Get4, Arpc2, Zdhhc20, Rn7s6, Rtp3, Zdhhc15, Pikfyve, Ccl2, Folr2, Golga7b, Aqp11, Srprb, Mief2, Zdhhc23, Cwh43, Arl6, Nacad, Vps37c, Sec61b, Tram1, Srp9, Adora1, Tcaf1, Srp54c, Zdhhc22,
Zdhhc9, Dusp21, Mtcl1, Gdi1, Usp17le, Zdhhc12, Srp68, Srpra, Srp54a, Zdhhc14, Ogt, Chm, Itgb1bp1, Zdhhc11, Ankrd13c, Cdk5, Vps37d, Sec61g, Pard3, Tent2, Large1, Hras, Zdhhc7, Golga7, Inpp5k,
Get1, Cemip, Tram2, Slc1a1, Rtp4, Irgm2, Get3, Exoc4, Folr1, Tram1l1, Cacnb1, Dmtn, Gm24576, Oga, Sec61a2, Srp14, Zdhhc19, Kcne1, Fyn, Chp1, Mief1, Sgta, Ncf1, Hspa5, Zdhhc1,
Akt2, Itgam, Ssr3, Vps37a, Zdhhc21, Cacnb3, Srp72, Hpca, Rabgef1, Actr3, Zdhhc3, Naca, C2cd5, Zdhhc24, Sec63, Chml, Myo1c, Rabggtb, Zdhhc18, Srp19, Macf1, Sgtb, Cdk5r1, Dusp18, Cacng2,
Zdhhc2, Cib1, Stom, Tcaf2

Exact source: GO:0006612
